GO term: allantoicase activity
Species: Saccharomyces cerevisiae S288C
Database: Gene Ontology annotations
Description: Catalysis of the reaction: allantoate + H2O = (S)-ureidoglycolate + urea.
Identifier: GO:0004037
Synonyms: allantoine amidinohydrolase activity
Parent terms: is a hydrolase activity, acting on carbon-nitrogen (but not peptide) bonds, in linear amidines
Aspect: molecular function
Evidence codes: IBA biological aspect of ancestor; IDA direct assay; IEA electronic annotation; RCA reviewed computational analysis

Genes annotated directly (1):
- DAL2 (allantoicase): enables, IDA PMID:3915539; IEA; IBA; RCA (part of allantoin catabolic process; occurs in cytosol; has input water; has input allantoate; has output urea)
